hepatic angiomyolipoma
Homo sapiens, Harmonizome dataset DISEASES Text-mining Gene-Disease Association Evidence Scores

Set type: disease
Association: gene-disease associations from automated text-mining of biomedical literature
Measurement: association by text-mining

Genes (14):
- MLANA (melan-A)
- AFP (alpha fetoprotein)
- WAPL (WAPL cohesin release factor)
- TFE3 (transcription factor binding to IGHM enhancer 3)
- RRAD (RRAD, Ras related glycolysis inhibitor and calcium channel regulator)
- KITLG (KIT ligand)
- MITF (melanocyte inducing transcription factor)
- CD34 (CD34 molecule)
- AR (androgen receptor)
- PDPN (podoplanin)
- FUT4 (fucosyltransferase 4)
- GFAP (glial fibrillary acidic protein)
- MB (myoglobin)
- SMUG1 (single-strand-selective monofunctional uracil-DNA glycosylase 1)
